Organism: Homo sapiens
Source: Harmonizome dataset GeneSigDB Published Gene Signatures
Set type: PubMedID
Association: gene-PubMedID associations by PubMedID of publication reporting gene signature
Measurement: association by data aggregation

Genes (89):
ACOT13, AGPAT5, AGTPBP1, AKR1A1, ALOX5, ALPK1, AP1AR, ARFIP1, BCL11A, CAPNS2, CCL8, CERS6, COPZ1, COTL1, COXFA4L3, CSF2RB, CXCL10, DAPP1, EOLA2, ETS2, ETV6, EYA3, FAM30A, FCHSD2, FKTN,
GART, GBP1, GBP4, GGCT, GK, GNG10, GPR84, HEMK1, HILPDA, IMMP2L, IRF8, KLHL23, LY96, LYSET, LYST, MACO1, MARCKS, MAST4, MATK, MEAK7, NCOA3, NDUFAF1, NFE2L3, NKG7, OSBPL2,
P2RY14, PCIF1, PI3, PLCG2, PLEKHA8, PLGRKT, POU2AF1, PSMD6, PTGDS, RAB18, RAD51B, RPS6KA5, SCARF1, SLC25A51, SLC30A9, SLC35B3, SOD2, STAT1, STK3, STX3, SYNE1, TALDO1, TFDP1, TFEC, TMBIM4,
TMEM165, TNFAIP6, TNFSF4, TPI1, TRADD, TRAPPC10, TTLL5, VDR, VPS35, WSB1, ZBTB20, ZDHHC14, ZFYVE21, ZNRF1

Gene list: 18768393-Table1
Study: PMID:18768393
Link: http://genesigdb.org/genesigdb/signaturedetail.jsp?signatureId=18768393-Table1
